Organism: Homo sapiens
Source: miEAA, miRTarBase mature

microRNAs (6):
- hsa-miR-15a-5p
- hsa-miR-19b-3p
- hsa-miR-204-3p
- hsa-miR-21-5p
- hsa-miR-335-5p
- hsa-miR-374b-5p

microRNA set: ATF2
